Organism: Homo sapiens
Source: MSigDB 2026.2.Hs, Reactome pathways

Members (29):
CLP1, CPSF1, CPSF2, CPSF3, CPSF4, CPSF6, CPSF7, CSTF1, CSTF2, CSTF2T, CSTF3, FIP1L1, LSM10, LSM11, NCBP1, NCBP2, NUDT21, PABPN1, PAPOLA, PCF11, SLBP, SNRPB, SNRPD3, SNRPE, SNRPF,
SNRPG, SYMPK, WDR33, ZNF473

Set: REACTOME_RNA_POLYMERASE_II_TRANSCRIPTION_TERMINATION
RNA Polymerase II Transcription Termination
Exact source: R-HSA-73856
